# MAPK9

Organism: Homo sapiens
Source: miEAA, NPInter mature

microRNAs (69):
- hsa-miR-101-3p
- hsa-miR-106a-3p
- hsa-miR-106b-3p
- hsa-miR-122-3p
- hsa-miR-1245a
- hsa-miR-1253
- hsa-miR-1257
- hsa-miR-127-3p
- hsa-miR-1272
- hsa-miR-148a-3p
- hsa-miR-17-3p
- hsa-miR-181a-3p
- hsa-miR-183-3p
- hsa-miR-200b-3p
- hsa-miR-200c-3p
- hsa-miR-203a-3p
- hsa-miR-20a-3p
- hsa-miR-20b-3p
- hsa-miR-2115-3p
- hsa-miR-216b-5p
- hsa-miR-27b-3p
- hsa-miR-29a-3p
- hsa-miR-302a-3p
- hsa-miR-302b-3p
- hsa-miR-302c-3p
- hsa-miR-302d-3p
- hsa-miR-302e
- hsa-miR-3138
- hsa-miR-3140-3p
- hsa-miR-3145-3p
- hsa-miR-3153
- hsa-miR-3154
- hsa-miR-3168
- hsa-miR-3173-3p
- hsa-miR-34a-3p
- hsa-miR-369-3p
- hsa-miR-372-3p
- hsa-miR-373-3p
- hsa-miR-421
- hsa-miR-4251
- hsa-miR-429
- hsa-miR-4311
- hsa-miR-452-3p
- hsa-miR-490-3p
- hsa-miR-497-3p
- hsa-miR-509-3-5p
- hsa-miR-509-3p
- hsa-miR-519d-3p
- hsa-miR-520a-3p
- hsa-miR-520b-3p
- hsa-miR-520c-3p
- hsa-miR-520d-3p
- hsa-miR-520e-3p
- hsa-miR-520g-3p
- hsa-miR-520h
- hsa-miR-526b-3p
- hsa-miR-539-5p
- hsa-miR-548g-3p
- hsa-miR-576-3p
- hsa-miR-580-3p
- hsa-miR-592
- hsa-miR-616-3p
- hsa-miR-644a
- hsa-miR-7-2-3p
- hsa-miR-767-3p
- hsa-miR-890
- hsa-miR-921
- hsa-miR-93-3p
- hsa-miR-935
